# p70s6k1

Organism: Homo sapiens
Source: Harmonizome dataset GeneRIF Biological Term Annotations
Set type: biological term
Association: gene-biological term associations from literature-supported statements describing functions of genes
Measurement: association by literature curation

Genes (9):
DDIT4, EIF2B5, HIF1A, MDM2, MIR145, MUC1, RPS6, RPS6KB1, VEGFA
